Olfactory receptors, family 4 (OR4)
Homo sapiens, HGNC gene groups

Identifier: HGNC group 151
Parent terms: subgroup of Olfactory receptors (OR)

Members (133):
OR4A10P OR4A11P OR4A12P OR4A13P OR4A14P OR4A15 OR4A16 OR4A17P OR4A18P OR4A19P OR4A1P OR4A21P OR4A2P OR4A3P OR4A40P OR4A41P OR4A42P OR4A43P OR4A44P OR4A45P OR4A46P OR4A47 OR4A48P OR4A49P OR4A4P
OR4A5 OR4A50P OR4A6P OR4A7P OR4A8 OR4A9P OR4B1 OR4B2P OR4C10P OR4C11 OR4C12 OR4C13 OR4C14P OR4C15 OR4C16 OR4C1P OR4C2P OR4C3 OR4C45 OR4C46 OR4C48P OR4C49P OR4C4P OR4C5 OR4C50P
OR4C6 OR4C7P OR4C9P OR4D1 OR4D10 OR4D11 OR4D2 OR4D5 OR4D6 OR4D7P OR4D8P OR4D9 OR4E1 OR4E2 OR4F13P OR4F14P OR4F15 OR4F16 OR4F17 OR4F1P OR4F21 OR4F28P OR4F29 OR4F2P OR4F3
OR4F4 OR4F5 OR4F6 OR4F7P OR4F8BP OR4F8P OR4G11P OR4G1P OR4G2P OR4G3P OR4G4P OR4G6P OR4H12P OR4H6BP OR4H6P OR4K1 OR4K11P OR4K12P OR4K13 OR4K14 OR4K15 OR4K16P OR4K17 OR4K2 OR4K3
OR4K4P OR4K5 OR4K6P OR4K7P OR4K8P OR4L1 OR4M1 OR4M2 OR4M2B OR4N1P OR4N2 OR4N3BP OR4N3P OR4N4 OR4N4C OR4N5 OR4P1P OR4P4 OR4Q1P OR4Q2 OR4Q3 OR4R1P OR4R2P OR4R3P OR4S1
OR4S2 OR4T1P OR4U1P OR4V1P OR4W1P OR4X1 OR4X2 OR4X7P
